phospholipid catabolic process
Candida parapsilosis CDC317, Gene Ontology annotations

The chemical reactions and pathways resulting in the breakdown of phospholipids, any lipid containing phosphoric acid as a mono- or diester.

Identifier: GO:0009395
Synonyms: phospholipid breakdown; phospholipid catabolism; phospholipid degradation
Parent terms: is a phospholipid metabolic process; is a lipid catabolic process; is a organophosphate catabolic process
Aspect: biological process
Evidence codes: IEA electronic annotation

Genes annotated directly: acts upstream of or within, IEA (9):
- CPAR2_601760 (uncharacterized protein)
- PLB5 (Plb5p)
- CPAR2_701130 (lysophospholipase family protein)
- CPAR2_601750 (uncharacterized protein)
- PLB3
- CPAR2_601740 (uncharacterized protein)
- SPO1 (putative carboxylic ester hydrolase)
- PLB51
- CPAR2_601730 (uncharacterized protein)
